Organism: Mus musculus
Source: MSigDB 2026.2.Mm, Mammalian Phenotype Ontology

Members (5):
Cav1, Cavin2, Plvap, Rarb, Wfdc2

Gene set: MP_ABNORMAL_PULMONARY_ENDOTHELIAL_CELL_SURFACE
altered morphology or area of the semipermeable membrane that encloses the cytoplasm of a pulmonary endothelial cell
Exact source: MP:0003180
